Major Affective Disorder
Homo sapiens, Harmonizome dataset DisGeNET Gene-Disease Associations

Link: https://www.disgenet.org/browser/0/1/0/C0302847
Set type: disease
Association: gene-disease associations curated from genetic association studies
Measurement: genetic association by data aggregation from genome-wide association and other genetic association studies

Genes (177):
SGSM3, TBX1, FZD4, PACC1, SENP2, HMGXB4, PLA2G4A, KCNH7, DDC, UTS2, MCHR2, APOE, YWHAZ, GPRC5C, PLA2G1B, F9, SLC6A4, DAOA, BFAR, JMJD1C, BMAL1, NR1H4, PER3, HTR6, PRKCZ,
HTR7, GP1BB, BPI, ADRB2, DLX4, ERBB4, ADRA2C, DRD2, PBRM1, DGKH, DAO, TPH1, TNF, MAGI2, DRD5, OXER1, VAMP2, GRIA3, ARVCF, GNAZ, PGP, RREB1, HTR2C, TPH2, DRD1,
MRGPRX1, SERPINE1, CD163, LPAR3, GPRC6A, PLA2G2A, GPR50, S100B, CACNA1C, F2R, ATP1B3, IMPACT, BCL2, NCAM1, ITGA9, SLC52A2, TH, PLA2G6, NOTCH4, VWA8, USP8, GRK3, KCNN3, HTR2A, ANK3,
ADORA1, TRPM2, FAT1, SLC14A2, POLG, ABO, EIF4EBP1, BDNF, PFKL, LGR6, CHRNA7, G6PD, DISC1, CDH17, GSK3B, IMPA2, HTR3B, SHANK3, CLOCK, RRM2B, PTPA, POLG2, XBP1, MRGPRX4, GPR78,
GABRA3, TACR1, ACE, DMPK, MCHR1, RPS6KA3, PLB1, EVC, FLI1, CUX2, BRD1, TOM1, UTS2R, CD36, IL10, GAD1, GRM3, TCF4, ADARB1, PRPF6, GABRB3, FA2H, CLCN4, NPL, DTNBP1,
PLA2G10, HTR1F, HIP1R, NR1I2, IGF1, CRH, IL4, DBH, AGT, GPR151, KCNQ2, INSR, COMT, PIP4K2A, MLC1, DMD, IGFBP2, GPRC5D, DRD3, DNMT3A, MAGI1, WFS1, PHETA1, ABCG1, HIRA,
ATP1A3, HTR3A, INPP1, NR4A3, VAMP7, MRGPRX3, SLC6A3, DCLK1, SSTR5, HSPB7, MAOA, CHRFAM7A, MECP2, DRD4, SEC24C, SLC25A4, P2RX7, CDH23, TWNK, VAMP3, GABRA5, SMPD1, UFD1, SYNE1, ATP2A2,
NRG1, ADAM12
